Set: Nodulus (X), molecular layer
Species: Mus musculus (genes given as human orthologs)
Database: Harmonizome dataset Allen Brain Atlas Adult Mouse Brain Tissue Gene Expression Profiles
Set type: tissue
Association: gene-tissue associations by differential expression of gene across tissues
Measurement: gene expression by in situ hybridization

High expression (902):
ZNF616, PRDX5, C16orf90, RPN1, KL, A2M, LRP6, SLC13A4, ID1, PDPN, COL8A1, FZD4, MFRP, SLC22A17, PDIA3, AQP1, DAB2, DNAJB11, SLC4A2, SLC35D2, PDZD11, ARHGAP29, CLEC4D, PLEKHG2, RGS5,
ACACB, ATP11C, S100A1, TMBIM1, CNPY1, PDIA4, ACBD4, SLC7A10, ADAP2, LCN9, TSPAN31, NUCB1, INMT, HIRA, CRELD2, ZFP36L2, MAPK1IP1L, LTBP3, CDH5, PLXNB2, ACAD8, HTR2C, ID3, CDR2, ARL6IP1,
C1QTNF5, GM2A, SGMS1, TXLNA, TMEM33, PHACTR2, SGK1, GLB1L3, ITGB2, MLF1, FXYD1, OTX2, NLRP12, SYNE2, MMUT, STEAP1, SGMS2, MROH7, COL4A5, SMPDL3A, CFH, BSG, IZUMO1, C1GALT1C1, EFS,
SLC12A2, CDK7, BFSP2, BICC1, COL8A2, ETFB, ST6GALNAC2, OSM, SERPINH1, STRA6, H1-2, CCDC120, DRC7, RBM47, CA12, SORBS3, FREM1, NPR3, OAT, CALU, UGT2B7, WDR86, USP33, PRPF4, ATP13A3,
SPINT2, CEP57, CLDN2, SUCLG2, ALDH2, SLC25A17, CAT, STEAP2, STX18, VAMP8, CST3, SLC16A2, ETFA, ITPKB, PRR32, AVPR2, PLTP, STRIP2, TMC7, F5, SPG11, ABCA4, TMEM237, MGMT, MYO7A,
EMP1, TTR, LTBP4, DCUN1D1, YIF1A, RIN3, NUAK2, C4orf51, SOSTDC1, HIGD1B, CTSV, F13A1, CPED1, RDH5, ZKSCAN5, ZC3H6, UBE2L3, DHX29, LYZ, SLC5A3, PCOLCE2, MXRA8, DOCK6, RASEF, C5orf15,
SLC24A5, PTPRC, C19orf18, IGFBP7, DLL4, TPT1, TOB1, ACAA2, ACOT4, OGDH, EFEMP1, ARAP1, TMEM72, ATP6V1F, ERICH6B, ABCG8, COL1A2, KIF1C, ATOX1, ELOVL7, ATG3, TNS1, AK8, TCTN2, LRP5,
ABCC4, ALDH7A1, ACE, KCNE2, CP, CNN3, CLDN1, SCUBE3, TMOD3, F11R, TREM2, SOD3, MSRB3, NID2, SLC39A12, FAM151B, PLK5, PHYH, SEPTIN9, GNAI3, RPS10, PHLDB2, ARMC2, WFIKKN2, BPNT1,
MIGA1, CHID1, HDLBP, TGFBR2, DNAH6, DBI, TNS3, COL9A3, ASB14, TBC1D2, GAS6, PPFIBP2, PRLR, IL11RA, SNAP23, FKBP2, CPT1A, ZNF780A, LGALS3BP, FLNA, CLIC6, ADAM32, GCNT3, MYBPC1, ABRAXAS2,
DACT1, TMEM62, KRT18, SLC4A5, TP53INP2, TMEM263, PCOLCE, ORMDL3, POMGNT1, MSX1, GNG5, HSPB8, CRB2, TRPV4, VIM, SHBG, BCL2A1, CCNO, CCDC13, SMO, RNASE6, SSC4D, RBP1, CCNK, DACH1,
SPDL1, CD9, ECH1, KDM4D, FER, IL17RE, TM2D2, LY6G5B, ISYNA1, PIGV, EOGT, ZBTB24, TBX20, ITPRIPL1, HEXA, LCN10, B9D1, CYP2C18, MRPS6, SLC19A1, CRHR2, FOLR1, ITPK1, CNOT2, AASS,
PLEKHM2, RS1, IFT81, NPC2, CEP192, MMP2, MYRFL, TSPAN3, ACBD5, UQCRFS1, WLS, DOCK11, SEMA3B, CD63, ACADSB, FKBP9, CHM, KCNJ13, BPIFB2, TBC1D1, MAP2K7, FNDC3B, COL6A6, ALDH1L1, ALKBH1,
MYF5, IGSF5, TMED9, SLC31A1, STRA13, TCIRG1, WHRN, NDUFA9, POLDIP2, ELAVL1, GNS, TGFB2, GPSM3, EPHX1, ZBTB4, FRY, SLC37A2, TBCD, FAM111A, RABEP1, MCM8, FAM107A, ZYG11A, TBC1D4, CNDP2,
CACFD1, ATP5MC1, CEP70, FADS1, SPARC, SPAG8, NAALADL2, MITF, GAL3ST2, ARRB1, KCNJ10, LAMB1, CFAP69, NADK, TTC33, CLDN4, FAM3B, MSS51, SELENBP1, UBE2R2, CUL4B, CAB39L, ANKMY1, NDUFAF7, COX7B,
FRMPD4, NOTCH2, COLEC12, CCL11, LEPR, SUCLG1, LRRC52, ATP1B3, RNASET2, HADHB, CLEC4G, ZNF507, HOATZ, SLC35H1, FNDC5, CBLN1, LFNG, ZFP69, ATP2B3, SERPINF1, MCCC1, PLS1, MIER3, OLFML3, CFLAR,
TXN, ODR4, RPH3A, TXNIP, SLC26A11, PMEPA1, UTP6, THBS1, ZBTB49, HSP90B1, RANBP10, TRABD, HEMK1, DAO, VEGFA, ACY3, SLC6A20, FIRRM, CCDC80, USP2, GANAB, RCN2, GDF10, PHGDH, IGF1R,
CCDC174, ZNRF4, FHAD1, RCOR2, NDUFA8, NEDD1, HSD11B1, TMEM186, ZNF326, MAPKAPK2, CCND3, PTX4, B2M, ABCA13, PARVA, CORO2B, SLC5A6, STARD13, PITX1, FOXR1, ZFTRAF1, PPP1R18, ECSIT, CFAP126, ALPL,
ALS2, ARMC3, MBD2, CSDE1, RPRD1B, TRPM3, CTSC, SRP68, HSPG2, LGALS9B, PDGFRB, GID4, SLC29A4, MKKS, PLEKHG3, TNS2, CSRP2, EXOC3L1, SH2D4A, IGFBP3, UBE2D2, ATP11A, METTL3, TIMP4, TMEM176B,
MOV10L1, UBXN7, COL13A1, PRELP, KIF27, CELF4, INTS11, IGFBP2, RELN, YAP1, BCAR3, SLC20A2, ATP1A2, DNAJC9, MAN2B2, TBC1D9, CDH3, FAM107B, ZIC1, AQP4, POLE4, CD55, FURIN, FAP, SLC1A6,
TIMP3, ID4, ACOT2, LRRC59, GML, LRRC34, KHNYN, PRPS2, KLB, TIMM29, EP300, CD81, LHX1, EDNRB, MYO6, METRN, STXBP4, ZNF354B, S1PR3, GRM4, SMC1A, SLC24A4, AEBP1, SLC4A4, CEP85,
DBX1, NEXN, AZIN2, HCN4, RFC2, ABLIM1, LMNTD2, CAVIN1, RAB21, ARL4C, LOXL2, STK36, GJB6, PTP4A2, RNF19B, MSI1, CFAP43, LOC100507656, MRPS25, MYH14, DSTN, GGH, EEF2KMT, LUM, HBEGF,
KATNB1, FOXP4, CDC42EP4, LRRC14B, CNST, DIPK2A, SAT1, EN2, PAQR6, HIPK2, CDH22, CASQ2, MICALL2, SFXN4, LAMC3, RDH11, SMIM23, ABCD3, DUSP10, ANO6, PLAT, FAM117A, ARHGAP31, ATP5F1C, TM4SF1,
SLCO5A1, B4GALNT3, OPTN, ECRG4, SLC1A3, EEF1A1, PIDD1, STRN3, CTDSP1, ANGPTL2, KRABD3, EXTL2, KIF9, TCHHL1, URB2, KCTD14, CCDC177, CATSPER1, ZBTB42, PDE5A, CEP76, MISO1, CA7, YIPF6, SYNDIG1,
PCP2, PRXL2A, ATP6V1G3, NAAA, NXN, TMEM225, UBE2U, CDK17, TSPAN8, DESI2, CFAP263, PTCHD4, EHD2, CFAP54, PLA2G7, NEURL3, TC2N, ARHGAP30, SSUH2, NEU3, CDH15, RAN, AP5B1, PRPF38B, MSN,
STAP2, DIPK1C, GRID2, MGP, PNPLA5, CECR2, ATP2A3, MFSD12, YIPF3, C20orf96, IQCF1, AHNAK, HNRNPL, CFAP36, KIT, C11orf65, KMT2A, EPN3, CXCL14, UQCC6, CFAP44, RIMS3, STON1, SELENOS, TNFSF8,
DOK7, QRICH2, FSIP2, RUSF1, RELA, LGI4, MAP1LC3A, SNRNP200, PSD2, SDC4, FBN1, TRPC3, PTPRA, GNG13, H2AZ2, MNMIP1, SLC33A1, UGT2A2, AHCYL2, ENPP2, PDP2, COL5A1, C11orf68, BGN, BMP6,
STK17B, PDE12, TPRKB, CHN2, PIGS, PBXIP1, HPD, UAP1L1, ASTN2, RHOA, MFSD11, MTO1, NWD1, LAMA1, ATP7A, TGIF2, ODF2, TYMP, NID1, MIMS1, PM20D2, CELSR1, PAXBP1, VCAM1, RPS17,
EEF1AKMT2, NREP, SNTA1, AK4, TTLL5, COX6A1, ITPRIPL2, BRD10, PHC2, HPGD, EIF5B, MTCL1, RANBP6, COL4A3, SELENON, AP2A1, CCDC25, PGPEP1, SFXN5, TIE1, ARL6IP6, LCAT, LAPTM4B, SLC2A1, CLU,
AGPAT2, CEP126, MCAT, PTPRR, SMPD1, KCNC1, TEX11, CERK, MICOS10, PACSIN3, TPRG1, NEUROD1, OR1S1, ZNF385A, APPL2, NINJ1, CASS4, ARHGAP5, OSTN, HIPK1, HIPK3, H4C16, DDIT3, ATN1, DNAJC3,
MOB1B, ECM2, GPX2, ATG9B, ZCWPW2, TMEM47, CYTH3, HOPX, SLIT2, HMOX1, ATP6V0E2, DIPK1B, UBE2Z, GRIN2C, FOXJ1, IGDCC4, PARP10, PCGF2, DPY19L4, KCNK6, PTPRB, PRSS38, MMP24, ZBTB46, MDGA1,
PIP5K1B, TRAPPC8, ARL9, KCNN3, SVIL, CLEC14A, CA13, NR1I2, INPP4A, GRIK2, ADGRA3, IQUB, SYNE1, HDGFL2, RNH1, CHD7, RTRAF, HADHA, KCTD12, PRDM6, PCDHGC3, MYCBPAP, TMEM212, NR1I3, HM13,
SH3D19, GIT2, CEMIP, GRIA4, OR9A2, TP53BP2, MREG, SLC22A4, NPFF, ITGB8, NDP, TRIOBP, KCNT1, WT1, NDUFS8, AMIGO1, FCGRT, MIA3, FOXK2, EPHB4, SLC2A12, EMB, ZNF292, PPIL6, ATXN1,
POLR3K, CSDC2, CFD, PCNX4, TMEM61, TMEM252, AKR1B1, TMEM80, ZNF3, HNRNPA2B1, FOXI2, SLC25A18, SNRK, PSMD12, CBLL1, CCDC61, OCA2, NUP98, GJA1, FMO5, FADS2, TINAG, PTGDS, ATXN7L1, CDADC1,
CLSTN2, PLEKHD1, DDX60, GLIPR2, NOAZFP, RMDN3, RAB22A, ANKS1A, EZR, PPIB, B3GALNT2, PIGG, DIRAS2, EPAS1, DUSP13B, PREX2, SLC35D1, PDK4, EFEMP2, SCARF2, RHOD, TMEM145, KAZALD1, NPM3, PAX6,
GLI2, RNF215, C1S, GPBP1L1, PTPN13, PTTG1, PTPRZ1, CASP8AP2, HFE, RNF7, PRKDC, FOXA3, SH3TC1, PIR, ARHGEF19, NTN4, HSPA14, PROK2, RUSC1, LDAF1, CYSLTR1, ARHGEF37, SRPRA, HIGD2A, KICS2,
SPATA18, PSEN2, GOT2, ADGRG4, UBXN10, MAX, SMC3, TSPAN11, DNALI1, WDR35, DNAAF3, AGTRAP, DDR1, DNM3, ARTN, PTAR1, UTRN, FES, TMEM107, NDUFB10, IER3, OR51T1, PIEZO1, MRPL22, MGAT4B,
LRP8, WSCD2

Low expression (682):
SMPD4, EIF3M, DPF1, ASIC4, PARP8, NVL, STMN4, SFXN2, GRPR, SART3, CPT1C, LHX2, MICAL2, CDK19, PLK4, GOLGA7, SECISBP2L, NARS2, GBA2, WDR91, TOR1B, EPM2AIP1, FNBP4, RFC4, ANKRD13C,
C1orf35, RAP2C, DISC1, PUM1, SLC36A2, S100G, GRIN2B, ARPP21, FRAT1, VPS37C, TFPT, SEMA6A, TSPYL1, SGCZ, FUBP1, YIPF4, DR1, DOK3, ADAT1, BCL11B, KLK9, PAFAH1B2, DUS1L, GPR17, CARD11,
DKK2, TUBG2, LOC102723545, ULK3, HTR1A, SSH3, PRDX2, XPO1, TRIB2, ZBTB34, PTF1A, ZFYVE1, LINGO1, ACO1, UTP4, PTH2R, TMEFF1, REXO2, NOX4, CZIB, TMCC3, KRAS, LITAF, SMC5, SMTNL1,
ASPNAT, HACE1, TGFBRAP1, APBB1IP, CUTC, CD2BP2, ARG1, ZPR1, PLEKHG1, FABP5, EXOSC7, CST6, EXTL1, MRPL1, SENP3, NMT2, USP37, CMTR1, HHIPL1, PHF23, EID3, FBXO32, IL18R1, ELFN1, ZNF383,
CACNA1H, RTKN, NOP16, SLTM, FOXM1, RAD54B, KLHL10, PRSS16, RBM6, YPEL3, ANKRD11, PTRH2, RABIF, HMGCR, MRNIP, DACT2, PANK1, PUS10, GABRB3, SPACA4, DYNC1LI1, RARS2, UNC119, NECAB1, HACD2,
NMD3, PCDH10, SDS, N4BP2L1, MED27, CD5, POLE3, GNB1, SCN11A, ISCA1, AKIRIN1, NANS, ENPP6, GSTM3, FERMT1, UBE2H, RBM11, SMARCC1, RAB27A, CSMD1, CALML5, NLE1, ROBO2, APPBP2, DSG1,
SSX2IP, KBTBD11, HOOK2, STC2, BEND7, RBSN, PRPF38A, GABRA4, FBXO45, RNF2, MEMO1, DCTN6, PAPOLG, PLPPR5, NUDC, C1D, HRAS, FKBP3, HSF2BP, AADAT, STRA8, PRPF19, PPP1R7, CDO1, RGS18,
TLCD4, SYN1, NPY1R, TSLIG3C, MISP, SPATA32, PICK1, STRIP1, EPHA4, GATD1, BSND, SETD1A, RER1, ALDH3A2, ZBTB2, REEP3, TREX1, PHF21B, RP9, SAA1, ZNF334, EPN2, RNF180, TSPO2, LMBR1,
FAHD1, TUT1, SESN2, ACSM2A, GTF2E2, MGAT1, PRKCZ, ADD2, MMADHC, CDH4, RNASEK, ICA1, MRGPRD, DDX39B, RPAP2, MRPS17, EXOSC2, NOC2L, KIAA0513, CDPF1, RCCD1, PCSK9, ATG4A, FGF9, TLX1,
ARX, OBP2B, VTI1B, EXTL3, PICALM, LRRC42, ENTPD7, SLC9A4, CWC25, PGLYRP2, ZNF189, RPL35, DPYD, TMEM40, PPP1R35, SRPX2, SFT2D1, TRPC6, SCAMP4, EMC3, ZNF354C, CDRT4, KNG1, SMYD5, XPO7,
AKAP1, ARHGAP19, RBM19, ADGRG2, NUDT2, ZNF281, CENPM, PDLIM1, NABP2, GNAI1, SUN5, TOMM70, FAM114A2, NKAPD1, FHIP1B, FLJ22184, WDR5, GLE1, DKKL1, DCAF17, FCER2, RASSF7, RRP7A, EIPR1, SASS6,
NXT1, DOCK10, DENND4A, NNMT, CPNE5, PYCR2, NEUROD4, FIGLA, BARD1, ANKRD34C, LYRM2, PRICKLE2, EXOSC10, MTMR6, RPUSD1, EP400, ELK1, TSPAN10, FOXB1, N4BP2L2, GALNT11, RHBDD2, ELP2, STAP1, COMMD3-BMI1,
ERLEC1, RIOK3, ABCB10, NTMT1, SNX11, IDNK, ABI2, NUDT15, CYB5B, ST7, SFSWAP, SPPL3, POLR2C, FAM53A, TTC8, POLR1H, PACRGL, YME1L1, MTIF2, ACTL6B, RCC1, PTPDC1, ENOX1, LRRC25, XRCC6,
MED11, USP42, SUGP2, UGT2A1, TRHR, DUSP19, CD40, PRELID3B, PLOD2, RSPH4A, YY1, RASSF1, CPNE7, BTN1A1, SNRNP70, CDKL5, NFX1, SPDEF, ZSCAN20, GABRA5, OSBPL11, RUFY2, KLK12, FAM241B, EVA1C,
PLB1, EEF1G, TOX3, PIK3R5, ASCL2, ASPDH, TFR2, ZNF639, PCNA, MAPT, DNASE1L3, MED31, GRHL1, LANCL2, BSPRY, XXYLT1, RPS6KB1, TIMM17B, LHX6, AMOTL1, MRPL36, EVC, UCMA, TUBA1B, MYH11,
TIPIN, ZCCHC7, TMEM125, POLR2K, CCIN, VIPR2, GTF3C1, ROCK2, CNGA1, TUBB2A, ZAP70, FAM163B, RMND1, PPIF, CCNB3, NUP58, LINS1, CORO1A, COMT, CMSS1, RBCK1, SEMA4D, SSRP1, EIF3B, ARHGEF25,
RASAL1, COX15, RPS15, ACVR1B, EIF4EBP2, STMN1, CCDC22, EVI2A, ANKRD13D, RFX7, PPP1R9B, ADCK5, SH2D5, PTPN11, TCL1A, ASB7, ILKAP, RBKS, POGLUT2, PHOSPHO2, DDI2, CHEK1, MFAP2, KISS1, ATP12A,
SLC35A4, SART1, FLAD1, TERF2IP, RAB17, FRMD8, STK26, ORC6, AKAP10, HSD17B4, PCDHB4, RHEBL1, WDR4, FAT3, ATXN7L3B, DHRS1, TMEM144, MYT1L, OR10S1, SUMO1, GNPAT, GNG2, MYH4, SGIP1, SPP2,
PFDN1, FAM171B, THBS3, AMACR, RHBDL3, GDF5, TRIM39, RGS7, ANAPC4, AMPH, AURKC, OR8H1, TAF9, RNPS1, RIMBP2, ARFIP2, REG4, DNAJC8, DCAF12, RXRG, FEZ1, ECT2, DHCR7, TAGAP, UNC13A,
OSBPL10, TRHDE, NXNL1, SATB1, MMP17, ZNF280C, RNASEH2C, STXBP6, CHRM3, TIPE3, SPINK1, CETN2, SFXN1, TRIM63, FBH1, ARAF, PIGH, ACP7, FSCN2, ELAC2, CHN1, FAM110A, NR2C1, CNGA2, CORO1C,
LYSMD4, LIX1, RAB27B, VMA22, TTC13, DOK5, PRR5, GTF2H3, GIT1, NUDT16, PSTPIP2, TMPRSS7, SLC29A3, BIN1, NPEPPS, GPS2, ARHGEF6, EEIG1, NONO, CD247, MLLT11, ACSF3, GPR68, SEPTIN10, BROX,
GART, TIMM17A, RRS1, TEKT3, NOL6, IGF2BP1, PWP1, MBTPS2, CTPS1, CEMIP2, MACIR, LRRC3B, PPP2CA, CDH8, FERD3L, RCHY1, FBXW11, CBX1, MYO1F, ARID4A, ZFP3, BAMBI, GRIPAP1, DBN1, GPS1,
MAP7, ATP1B4, PLA2G15, PTPN6, PRNP, MSX2, AIPL1, PUM3, ANKS4B, PSMD3, LENG9, ZNF524, TBC1D14, HMOX2, CLSPN, KCNB1, DHX57, ZNF644, MARCKSL1, DMBT1, SH3GL3, CSF1, TERF1, TMEM39B, EZH2,
SESN3, NCBP1, CXCL13, RAB6A, SERPINA1, RSRC1, PUS7, HS2ST1, CST5, NPAS4, UBE2T, FBXL6, ABHD16A, GAL3ST1, FGF3, BCL2L2, ARHGEF2, IL18BP, TATDN2, VPS37A, AP5M1, KIFAP3, ZSWIM6, ZNF2, ZNF365,
PIAS4, VTA1, LUC7L, POT1, TSPAN7, NUDT9, CPLX4, CR1L, GPD2, RCE1, PRDM1, ZMYND15, PLPP7, TMPRSS3, TFDP1, GTF2F2, AURKA, NFXL1, PCDHB12, LECT2, C19orf81, THAP7, WDR47, ASPHD2, GCH1,
ZNF202, DNTTIP1, C11orf24, PCDHA11, CCKBR, PHKA2, ARF6, ACP2, TOP1, ARPC1A, GRM3, HP1BP3, LZIC, ZSWIM3, GALNT18, LILRA5, SSBP2, RAB23, RALYL, ENAH, GGT7, KAT7, IL17RD, PROC, RNF144B,
ASXL3, NUSAP1, PPM1A, YIPF5, CHMP7, EYA2, NEU1, SIRT3, STX11, B3GALNT1, SIX3, ROBO1, TBCB, HBS1L, RDH12, SLC15A2, BAG2, MAGEB16, DMTN, RPL11, CGRRF1, ADCK1, RPL21, ABT1, MTREX,
ZSCAN21, ADRB1, HNRNPDL, CLEC12A, SLC3A1, TESMIN, RNPC3
